Odontochondrodysplasia 1
Rattus norvegicus, Rat Genome Database disease ontology annotations

Identifier: DOID:9003459
Synonyms: Goldblatt syndrome; ODCD1; spondylometaphyseal dysplasia with dentinogenesis imperfecta
Parent terms: is a Odontochondrodysplasia
Evidence codes: ISO sequence orthology

Genes annotated directly (1):
- Trip11 (thyroid hormone receptor interactor 11): ISO from OMIM; ISO from ClinVar PMID:25741868
